Saga complex (SAGA)
Drosophila melanogaster, FlyBase gene groups

Identifier: FBgg0000305
Parent terms: subgroup of Gcn5-containing complexes (GCN5)

Members (21):
- Ada1-1 (transcriptional Adaptor 1-1)
- Ada1-2 (transcriptional Adaptor 1-2)
- Ada2b (transcriptional Adaptor 2b)
- Ada3 (transcriptional Adaptor 3)
- Atxn7 (Ataxin 7)
- e(y)2 (enhancer of yellow 2)
- Gcn5 (Gcn5 acetyltransferase)
- Nipped-A (Nipped-A)
- not (non-stop)
- Saf6 (SAGA factor-like TAF6)
- Sf3b3 (Splicing factor 3b subunit 3)
- Sf3b5 (Splicing factor 3b subunit 5)
- Sgf11 (SAGA associated factor 11kDa)
- Sgf29 (SAGA-associated factor 29kDa)
- Spt20 (Spt20)
- Spt3 (Spt3)
- Spt7 (Spt7)
- Taf10b (TBP-associated factor 10b)
- Taf12 (TBP-associated factor 12)
- Taf9 (TBP-associated factor 9)
- wda (will decrease acetylation)
